# embryonic tracheal system

Organism: Drosophila melanogaster
Source: FlyBase phenotype annotations (phenotypic class, or the anatomical structure affected)

Genes whose perturbation gives this phenotype (1):
- btl (breathless): btl<H82Δ3> PMID:12015974
